neuromuscular synaptic transmission (GO:0007274)
Homo sapiens, miEAA, GO Annotations indirect mature

microRNAs (225):
hsa-miR-190a-3p, hsa-miR-650, hsa-miR-193b-3p, hsa-miR-4789-3p, hsa-miR-4755-3p, hsa-miR-6856-3p, hsa-miR-6722-3p, hsa-miR-6773-3p, hsa-miR-8085, hsa-miR-5591-5p, hsa-miR-548aq-3p, hsa-miR-6165, hsa-miR-449b-3p, hsa-miR-5690, hsa-miR-4256, hsa-miR-92a-3p, hsa-miR-3682-3p, hsa-miR-3667-3p, hsa-miR-1910-3p, hsa-miR-16-5p, hsa-miR-7162-3p, hsa-miR-744-3p, hsa-miR-548x-3p, hsa-miR-1267, hsa-miR-4795-3p,
hsa-miR-4691-3p, hsa-miR-5707, hsa-miR-3941, hsa-miR-513c-5p, hsa-miR-27a-3p, hsa-miR-6843-3p, hsa-miR-7111-3p, hsa-miR-6074, hsa-miR-548o-3p, hsa-miR-6867-5p, hsa-miR-370-5p, hsa-miR-4662a-5p, hsa-miR-5698, hsa-miR-4300, hsa-miR-214-3p, hsa-let-7d-5p, hsa-miR-4278, hsa-miR-4433a-3p, hsa-miR-6760-5p, hsa-miR-4423-5p, hsa-miR-373-5p, hsa-miR-548h-3p, hsa-miR-1288-5p, hsa-miR-6515-3p, hsa-miR-6755-3p,
hsa-miR-3135b, hsa-miR-6501-5p, hsa-miR-4443, hsa-miR-371b-5p, hsa-miR-4635, hsa-miR-548l, hsa-miR-7111-5p, hsa-let-7c-5p, hsa-miR-4279, hsa-miR-6090, hsa-miR-6732-3p, hsa-miR-6761-5p, hsa-miR-4781-3p, hsa-miR-4775, hsa-miR-6749-3p, hsa-miR-4768-3p, hsa-miR-4487, hsa-miR-1827, hsa-miR-221-3p, hsa-miR-939-5p, hsa-miR-1282, hsa-miR-329-3p, hsa-miR-6131, hsa-miR-3622a-5p, hsa-miR-4701-5p,
hsa-miR-616-5p, hsa-miR-4455, hsa-miR-3612, hsa-miR-5190, hsa-miR-203b-3p, hsa-miR-567, hsa-miR-6787-3p, hsa-miR-27b-3p, hsa-miR-3652, hsa-miR-4524a-3p, hsa-miR-6873-5p, hsa-miR-372-5p, hsa-miR-3663-5p, hsa-miR-3149, hsa-miR-6826-3p, hsa-miR-26b-5p, hsa-miR-548z, hsa-miR-622, hsa-miR-6754-5p, hsa-miR-126-5p, hsa-miR-4723-5p, hsa-miR-3183, hsa-miR-7159-3p, hsa-miR-6879-3p, hsa-miR-4524b-3p,
hsa-miR-4286, hsa-miR-6810-3p, hsa-miR-6765-3p, hsa-miR-1343-5p, hsa-miR-4735-5p, hsa-miR-3619-5p, hsa-miR-1303, hsa-miR-197-3p, hsa-miR-6801-3p, hsa-miR-431-5p, hsa-miR-1304-3p, hsa-miR-4658, hsa-miR-513a-5p, hsa-miR-323b-3p, hsa-miR-548ah-3p, hsa-miR-6870-5p, hsa-miR-548s, hsa-miR-6769b-3p, hsa-miR-6510-5p, hsa-miR-548d-3p, hsa-miR-218-5p, hsa-miR-6731-5p, hsa-miR-4716-5p, hsa-miR-548aj-3p, hsa-miR-1287-3p,
hsa-miR-6794-5p, hsa-miR-4723-3p, hsa-miR-6769a-3p, hsa-miR-548an, hsa-miR-4329, hsa-miR-548ac, hsa-miR-4445-5p, hsa-miR-29b-3p, hsa-miR-6829-3p, hsa-miR-6790-5p, hsa-miR-3613-3p, hsa-miR-6821-3p, hsa-miR-6499-3p, hsa-miR-331-3p, hsa-miR-362-3p, hsa-miR-3157-5p, hsa-miR-5196-3p, hsa-miR-8485, hsa-miR-6734-3p, hsa-miR-4441, hsa-miR-603, hsa-miR-371a-5p, hsa-miR-320b, hsa-miR-4264, hsa-miR-5011-5p,
hsa-miR-548am-3p, hsa-miR-335-5p, hsa-miR-1307-3p, hsa-miR-6511a-5p, hsa-miR-122-5p, hsa-miR-5589-3p, hsa-miR-548j-3p, hsa-miR-30b-5p, hsa-miR-1236-3p, hsa-miR-4502, hsa-miR-383-5p, hsa-miR-574-5p, hsa-miR-4462, hsa-miR-4794, hsa-miR-4649-3p, hsa-miR-32-5p, hsa-miR-4668-5p, hsa-miR-4749-3p, hsa-miR-182-3p, hsa-miR-504-3p, hsa-miR-761, hsa-miR-511-5p, hsa-miR-4638-5p, hsa-miR-548ae-3p, hsa-miR-4251,
hsa-miR-4270, hsa-miR-330-3p, hsa-miR-1228-3p, hsa-miR-4690-5p, hsa-miR-4802-5p, hsa-miR-6805-5p, hsa-miR-124-3p, hsa-miR-98-5p, hsa-miR-6848-3p, hsa-miR-143-5p, hsa-miR-92b-3p, hsa-miR-514b-5p, hsa-miR-4272, hsa-miR-6851-5p, hsa-miR-6790-3p, hsa-miR-4482-3p, hsa-miR-4750-3p, hsa-miR-588, hsa-let-7b-5p, hsa-miR-1909-3p, hsa-miR-342-3p, hsa-miR-4762-3p, hsa-miR-210-3p, hsa-miR-4716-3p, hsa-miR-4303,
hsa-miR-1323, hsa-miR-4430, hsa-miR-6791-3p, hsa-miR-3659, hsa-miR-4474-5p, hsa-miR-3689d, hsa-miR-1229-3p, hsa-miR-1182, hsa-miR-590-3p, hsa-miR-9-5p, hsa-miR-920, hsa-miR-183-5p, hsa-miR-5692a, hsa-miR-664a-5p, hsa-miR-6732-5p, hsa-miR-7158-3p, hsa-miR-1277-5p, hsa-miR-548n, hsa-miR-192-3p, hsa-miR-4435, hsa-miR-3187-3p, hsa-miR-6726-5p, hsa-miR-548bb-3p, hsa-miR-320a-3p, hsa-miR-500b-3p
